# mitogen-activated protein kinase p38 binding

Organism: Sus scrofa
Source: Gene Ontology annotations
Aspect: molecular function
Evidence codes: IEA electronic annotation

Binding to mitogen-activated protein kinase p38, an enzyme that catalyzes the transfer of phosphate from ATP to hydroxyl side chains on proteins in response to mitogen activation.

Genes annotated directly (3):
- DUSP16 (dual specificity phosphatase 16): enables, IEA
- MAPK14 (mitogen-activated protein kinase 14): enables, IEA
- DUSP10 (dual specificity phosphatase 10): enables, IEA

Identifier: GO:0048273
Synonyms: MAPK p38 binding
Parent terms: is a mitogen-activated protein kinase binding
